# ethanolamine-phosphate phospho-lyase activity

Organism: Homo sapiens
Source: Gene Ontology annotations
Aspect: molecular function
Evidence codes: IBA biological aspect of ancestor; IDA direct assay; IEA electronic annotation

Catalysis of the reaction: H2O + phosphoethanolamine = acetaldehyde + NH4 + phosphate.

Genes annotated directly (1):
- ETNPPL (ethanolamine-phosphate phospho-lyase): enables, IDA PMID:22241472; IEA; IBA

Identifier: GO:0050459
Parent terms: is a carbon-oxygen lyase activity, acting on phosphates
